# cardiolipin synthase (CMP-forming) activity

Organism: Candida parapsilosis CDC317
Source: Gene Ontology annotations
Aspect: molecular function
Evidence codes: IEA electronic annotation

Catalysis of the reaction: a CDP-1,2-diacyl-sn-glycerol + a 1,2-diacyl-sn-glycero-3-phospho-(1'-sn-glycerol) = a cardiolipin + CMP + H+.

Genes annotated directly (1):
- CPAR2_302800 (uncharacterized protein): enables, IEA

Identifier: GO:0043337
Synonyms: CDP-diacylglycerol-phosphatidylglycerol phosphatidyltransferase activity
Parent terms: is a phosphatidyltransferase activity
